Organism: Homo sapiens
Source: Rat Genome Database disease ontology annotations
Evidence codes: IAGP association of genotype and phenotype

Genes annotated directly (1):
- SMAD2 (SMAD family member 2): IAGP from ClinVar; IAGP from OMIM; IAGP from ClinVar PMID:25741868; 1 more

Disease: CONGENITAL HEART DEFECTS, MULTIPLE TYPES, 8, WITH OR WITHOUT HETEROTAXY
This is a disease characterized by cardiac septal defects, double-outlet right ventricle, unbalanced complete atrioventricular canal, and valvular anomalies, as well as vascular anomalies including dextroposition of the great arteries, anomalous pulmonary venous return, and superior vena cava to left atrium defect.
Identifier: DOID:9004582
Synonyms: CHTD8; multiple types of congenital heart defects-8 with or without heterotaxy
Parent terms: is a Congenital Heart Defects, Multiple Types
